Gene set: PMC3500769-srep00875-s3.xls-AP1-Time 24 JUN
Species: Homo sapiens
Database: Enrichr library Rummagene transcription factors
Study: PMC3500769
Set type: gene sets mined from supplementary tables of open-access papers
Resource: https://rummagene.com/

Genes (188):
SYT6 TBX4 DMXL2 IL24 RAD51C TRIM37 MYO5A P2RY6 CMC2 EYA2 XPR1 USP14 MED13 SLC39A9 CHCT1 FANK1 PC CASQ2 ADAR CTAGE4 HDC TRIM33 SEC14L1 PI4KB FUT8
TNNT2 ONECUT1 WDR72 RBM38 CLTC APPBP2 CTCFL UVRAG ATOSA PRMT6 VAC14 AP4B1 PARD6B GSTZ1 SLC25A24 HAO1 S100A11 TEX14 SEC22B HRNR HM13 SKA2 PECAM1 DHX32 TEX2
VAV3 TSHZ2 HEATR6 ZMYND8 BCL2L15 GDAP2 DHX40 TOP1 VAPB CAMSAP2 BCAS1 ADCK1 ARFGEF2 AP4E1 TSPAN2 SPO11 PPM1D IER5 OPTC USP6 ZFP64 CTAGE8 KCNK2 PKP1 MC3R
NGF DOK5 FLVCR2 AMPD1 PCK1 BCAS2 PDE4DIP METTL9 SYCP1 DEFB118 CHEK2 BCL9 RSBN1 CYP24A1 HIPK1 BTBD7 ESD RGS6 LRRC42 PARN CTAGE1 TLK2 ATP8B4 PTPN22 NOTCH2
PTPRT ZNF217 DDAH1 CTAGE9 PTPRC SLC27A2 NHLH2 ATP4A CCM2L DENND2C NCOA3 RALGAPA1 GABPB2 TEAD1 TCHHL1 USP8 INTS2 OLFML3 MAPK6 GNAS CA4 TSHB CDC27 USP32 TPX2
LEO1 SEC16B TUBD1 MAB21L3 UBE2T TSG101 PREX1 BMP7 STX16 FGF7 CTAGE6 CDYL2 ZBP1 CBLN4 MIA2 NTNG1 PMEPA1 FBXO31 DTWD1 PDIK1L MYO5C RPS6KB1 BCAS3 AP1G1 ZHX3
KCND3 LCP1 PFDN4 MIPOL1 TMOD2 SAMD11 VMP1 SIKE1 NPEPL1 ATP1A1 DCLRE1B RIPOR3 CSDE1 DEFB123 BAZ1A RFWD3 TBX2 FBXO28 KCNH5 CTAGE15 SLC22A15 FOXA1 S100A10 TRPM7 RAB22A
BRIP1 CYP19A1 SULF2 LRRN2 CACNA1E HYDIN CHD6 USP50 LRCH1 NRAS VANGL1 PPM1E RAE1
